# NFE2L2 (NFE2 like bZIP transcription factor 2)

Organism: Homo sapiens
Source: ChEA3 tissue library, heart
Content: genes co-expressed with the factor in samples of this tissue

Co-expressed genes (300):
MOSPD2, PI4KB, RAB32, ADPGK, ANKRD42, PSEN1, UBE2Q1, ZNFX1, CHMP1B, CERS5, GATAD1, GCC2, NANS, SNX11, GPR107, MTG2, EFR3A, VPS35L, FBXL20, RPE, ZNF767P, SEH1L, UNKL, AHI1, DDX23,
RANBP9, FKBP11, PARP8, PIK3CD, BMERB1, ZNF468, ZNF200, RNASET2, OGFR, CAMK1, CDAN1, ZCCHC8, NGLY1, CCDC66, PALB2, IFT56, ZNHIT3, ZBTB7B, COTL1, PSMA6, CARF, HENMT1, SPDYE3, LRCH3, ELMOD3,
PSMG4, SDSL, SLC25A23, SFTPB, PSPN, MRTO4, KIAA0930, HCAR1, SIRPB1, TTL, ACTR3C, ALKBH2, ATOSB, MISO1, SCLY, ATAD3C, STMND1, ACOX1, LA16C-431H6.6, MLKL, DEMA1, RP11-551L14.4, C10orf67, ARHGAP22, COX11,
CDC20B, AC004813.1, ZNF626, PEX26, C19orf12, RP11-849H4.2, RUNDC3A, RP11-10G12.2, CEACAM22P, ZNF8, RP11-570L14.1, NOL11, RP11-480I12.9, OR51E2, STK32A, POU2AF1, WBP2NL, PDZD9, RP13-644M16.4, GPR63, ARHGAP42P5, GPR65, PTH2R, FAM131A, PSG11,
ZNF157, WTAPP1, RP11-339A11.1, ARL5C, USP17L6P, MSNP1, RP11-546B8.3, GAREM1, ZNF679, ETNK2, NDST4, RP11-561N12.6, CTB-23I7.3, ATP6V0CP1, NPM1P24, LILRA2, RP4-675G8.3, OR10J8P, RP11-618I10.4, PRAM1, IRAG1, PHOX2B, MAGEA11, TNFAIP8, ZSCAN2,
ATPAF2, FUT6, RSBN1L, BRME1, FRS3, RP11-80H5.5, NARF, COQ5, TMEM52B, EHBP1L1, WDR73, MYO5C, LRRC69, FIBP, RPAIN, KAT14, MARVELD3, IRAK1BP1, ZNF264, XPNPEP3, TMEM41B, MTAP, FLYWCH1, SLC1A6, SLC39A4,
AP4S1, NPHS2, GNAI3, MKNK1, PCNX4, ABCE1, GIMAP1, OSBPL10, UBE2J2, IER5, AFG2A, ANKLE2, LSM7, FHIP2B, AK2, ZNF808, ATP6V1A, SUPT6H, RP11-10O17.1, SLC4A1, DHX36, NLK, FOXO3, UNC80, MVD,
RIMKLA, DTX4, TRIM73, ELOC, IFT22, ZNF555, ZNF813, NKAP, RBBP6, MTND1P10, SNX9, FHIP1A, ZBED5, RPS6KB2, IPO11, GOLGA3, GNE, SEMA6B, LGALS8, NSMF, PYGL, IFT80, TSLIG1, PLCD3, SNCA,
TMEM147, AC069368.3, PDS5A, TROAP, CSF3R, IFI16, ZNF471, LRP10, TVP23C, RBM5, GLT8D2, HRH1, VAPB, TP53INP1, STRAP, POMT2, POLR2A, IL10RB, TNFRSF1A, LGMN, AVL9, ME2, ARHGEF6, DDR2, PPP1R26P4,
HUS1, TLNRD1, CYBRD1, NMI, LRP1, HLA-F, TOR1AIP1, STIP1, GNS, CCNB3P1, EGFR, RUNX1, SCARB2, MX1, CCDC12, EHD2, ARHGAP28, TMEM123, ITGB2, ZNF506, PCDHGA12, CYB561A3, TRIM38, PRR16, EIF2B3,
ACVR1, MLLT6, FAS, TRAM2, AKR1C3, TRIM25, SLC25A43, ELK4, TEN1, EVC, PID1, FBLN2, PPM1B, SLC66A1LP, DPPA4, GLIS3, KIFC3, HEG1, GCLM, HP1BP3, NIPAL2, NNMT, TIMP2, TWF1, IFNAR1,
ASPH, LATS2, TESC, CSF1, CYTH3, RBM43, BACE2, LAMP2, RB1CC1, TIMP1, NCOA1, EPS8, SNX33, THEM5, PM20D2, HTRA1, SLC9D1, STAT2, CDKN1A, IL1R1, PKD2, TMEM43, STARD10, ZMAT3, COL6A2
